bbs2
Homo sapiens, Harmonizome dataset GeneRIF Biological Term Annotations

Bardet-Biedl syndrome 2. This gene is a member of the Bardet-Biedl syndrome (BBS) gene family. Bardet-Biedl syndrome is an autosomal recessive disorder characterized by severe pigmentary retinopathy, obesity, polydactyly, renal malformation and mental retardation. The proteins encoded by BBS gene family members are structurally diverse and the similar phenotypes exhibited by mutations in BBS gene family members is likely due to their shared roles in cilia formation and function. Many BBS proteins localize to the basal bodies, ciliary axonemes, and pericentriolar regions of cells. BBS proteins may also be involved in intracellular trafficking via microtubule-related transport. The protein encoded by this gene forms a multiprotein BBSome complex with seven other BBS proteins.[provided by RefSeq, Oct 2014] (NCBI Entrez Gene Database, 583)

Set type: biological term
Association: gene-biological term associations from literature-supported statements describing functions of genes
Measurement: association by literature curation

Genes (2):
BBS4, BBS2
